Organism: Arabidopsis thaliana
Source: Gene Ontology annotations
Aspect: molecular function
Evidence codes: IBA biological aspect of ancestor; IDA direct assay

Genes annotated directly (2):
- STIPL1 (GC-rich sequence DNA-binding factor-like protein with Tuftelin interacting domain-containing protein): enables, IDA PMID:25568310
- AT2G16940 (Splicing factor, CC1-like protein): enables, IBA

GO term: U1 snRNP binding
Binding to a U1 small nuclear ribonucleoprotein particle.
Identifier: GO:1990446
Parent terms: is a snRNP binding
